Organism: Mus musculus
Source: miEAA, NPInter mature

microRNAs (5):
- mmu-miR-1197-3p
- mmu-miR-1933-3p
- mmu-miR-1962
- mmu-miR-379-3p
- mmu-miR-485-3p

microRNA set: Ccnf
